# positive regulation of oxidative stress-induced neuron intrinsic apoptotic signaling pathway (GO:1903378)

Organism: Homo sapiens
Source: miEAA, GO Annotations indirect mature

microRNAs (151):
hsa-miR-503-5p, hsa-miR-155-3p, hsa-miR-106b-5p, hsa-miR-182-5p, hsa-miR-1207-5p, hsa-miR-761, hsa-miR-4298, hsa-miR-223-5p, hsa-miR-29b-3p, hsa-miR-203a-3p, hsa-miR-3913-5p, hsa-miR-29c-3p, hsa-miR-570-5p, hsa-miR-512-5p, hsa-miR-3122, hsa-miR-5011-5p, hsa-miR-92b-3p, hsa-miR-8065, hsa-miR-7159-3p, hsa-miR-518a-5p, hsa-miR-26a-5p, hsa-miR-4736, hsa-miR-4698, hsa-miR-186-5p, hsa-miR-320b,
hsa-miR-17-5p, hsa-miR-596, hsa-miR-29a-3p, hsa-miR-660-3p, hsa-miR-5694, hsa-miR-4425, hsa-miR-7153-3p, hsa-miR-6771-3p, hsa-miR-367-3p, hsa-miR-16-5p, hsa-miR-25-3p, hsa-miR-380-3p, hsa-miR-125a-5p, hsa-miR-8080, hsa-miR-6733-5p, hsa-miR-193a-3p, hsa-miR-3184-3p, hsa-miR-151a-3p, hsa-miR-200a-3p, hsa-miR-495-3p, hsa-miR-93-5p, hsa-miR-320a-3p, hsa-miR-107, hsa-miR-661, hsa-miR-892b,
hsa-miR-141-3p, hsa-miR-144-3p, hsa-miR-3127-5p, hsa-miR-4429, hsa-miR-6739-5p, hsa-miR-7702, hsa-miR-6791-3p, hsa-miR-582-5p, hsa-miR-296-3p, hsa-miR-20a-5p, hsa-miR-30d-5p, hsa-miR-320d, hsa-miR-548ai, hsa-miR-6829-3p, hsa-miR-30c-5p, hsa-miR-26b-5p, hsa-miR-34a-5p, hsa-miR-20b-5p, hsa-miR-181b-5p, hsa-miR-6508-5p, hsa-miR-6778-3p, hsa-miR-5688, hsa-miR-6871-3p, hsa-miR-384, hsa-miR-155-5p,
hsa-miR-103a-3p, hsa-miR-510-3p, hsa-miR-1469, hsa-miR-664b-3p, hsa-miR-548ag, hsa-miR-4639-5p, hsa-miR-4763-3p, hsa-miR-770-5p, hsa-miR-15a-5p, hsa-miR-24-3p, hsa-miR-545-5p, hsa-miR-32-5p, hsa-miR-148b-5p, hsa-miR-5000-5p, hsa-miR-615-3p, hsa-miR-92a-1-5p, hsa-miR-1302, hsa-miR-302b-3p, hsa-miR-4441, hsa-miR-5682, hsa-miR-6836-3p, hsa-miR-92a-3p, hsa-miR-767-5p, hsa-miR-133b, hsa-miR-656-3p,
hsa-miR-4328, hsa-miR-3529-3p, hsa-miR-519d-3p, hsa-miR-6722-3p, hsa-miR-4252, hsa-miR-193b-3p, hsa-miR-4495, hsa-miR-1303, hsa-miR-3192-5p, hsa-miR-1264, hsa-miR-101-3p, hsa-miR-223-3p, hsa-miR-197-3p, hsa-miR-3153, hsa-miR-139-5p, hsa-miR-6757-5p, hsa-miR-182-3p, hsa-miR-4701-5p, hsa-miR-4270, hsa-miR-379-3p, hsa-miR-4452, hsa-miR-590-3p, hsa-miR-181a-5p, hsa-miR-211-3p, hsa-miR-411-3p,
hsa-miR-6754-5p, hsa-miR-579-3p, hsa-miR-363-3p, hsa-miR-3679-3p, hsa-miR-133a-3p, hsa-miR-27a-3p, hsa-miR-8067, hsa-miR-339-3p, hsa-miR-128-3p, hsa-miR-6747-3p, hsa-miR-125b-5p, hsa-miR-1909-3p, hsa-miR-4773, hsa-miR-876-3p, hsa-miR-2052, hsa-miR-6749-3p, hsa-miR-7150, hsa-miR-5193, hsa-miR-6783-5p, hsa-miR-6823-5p, hsa-miR-588, hsa-miR-320c, hsa-miR-4293, hsa-miR-548ba, hsa-miR-190a-3p,
hsa-miR-153-3p
